Organism: Caenorhabditis elegans
Source: WormEnrichr library GO Biological Process 2018
Set type: genes annotated to a Gene Ontology biological process

Genes (15):
- crt-1 (Calreticulin)
- ntl-9 (CCR4-NOT transcription complex subunit 9)
- hecd-1 (E3 ubiquitin-protein ligase;E3 ubiquitin-protein ligase hecd-1)
- let-805 (Fibronectin type-III domain-containing protein;SHOCT domain-containing protein)
- hrpa-1 (Heterogeneous nuclear ribonucleoprotein A1)
- pig-1 (Maternal embryonic leucine zipper kinase)
- ccar-1 (DBC1/CARP1 catalytically inactive NUDIX hydrolase domain-containing protein;SAP domain-containing ribonucleoprotein)
- eel-1 (HECT-type E3 ubiquitin transferase)
- math-33 (Ubiquitin carboxyl-terminal hydrolase 7)
- unc-52 (Basement membrane proteoglycan;Basement membrane-specific heparan sulfate proteoglycan core protein;Ig-like domain-containing protein)
- pak-1 (Serine/threonine-protein kinase pak-1)
- mec-8 (RRM domain-containing protein)
- pat-12 (Protein pat-12)
- egl-27 (Egg-laying defective protein 27;GATA-type domain-containing protein)
- pax-3 (Paired box protein 3 homolog)

Gene list: hemidesmosome assembly (GO:0031581)
